Highly expressed in Embryonic stem cell H9
Homo sapiens, miEAA, Cellular miRNAome Highly expressed mature

microRNAs (10):
- hsa-miR-148a-3p
- hsa-miR-182-5p
- hsa-miR-191-5p
- hsa-miR-21-5p
- hsa-miR-26a-5p
- hsa-miR-302a-5p
- hsa-miR-302b-3p
- hsa-miR-302d-3p
- hsa-miR-92a-3p
- hsa-miR-92b-3p
